# JARID2

Organism: Homo sapiens
Source: miEAA, miRTarBase mature

microRNAs (76):
- hsa-miR-19a-3p
- hsa-miR-155-5p
- hsa-miR-148a-3p
- hsa-miR-204-5p
- hsa-miR-195-5p
- hsa-miR-6783-3p
- hsa-miR-541-5p
- hsa-miR-6868-5p
- hsa-miR-421
- hsa-miR-31-5p
- hsa-miR-449a
- hsa-miR-3678-3p
- hsa-miR-8073
- hsa-miR-520h
- hsa-miR-505-3p
- hsa-miR-497-5p
- hsa-miR-6809-5p
- hsa-miR-15b-5p
- hsa-miR-26b-5p
- hsa-miR-197-3p
- hsa-miR-7159-5p
- hsa-miR-548au-3p
- hsa-miR-424-5p
- hsa-miR-4295
- hsa-miR-34c-5p
- hsa-miR-152-3p
- hsa-miR-6849-5p
- hsa-miR-4681
- hsa-miR-3681-5p
- hsa-miR-6501-3p
- hsa-miR-383-3p
- hsa-miR-615-3p
- hsa-miR-4664-5p
- hsa-miR-2467-3p
- hsa-miR-520g-3p
- hsa-miR-4276
- hsa-miR-221-5p
- hsa-miR-1229-5p
- hsa-miR-15a-5p
- hsa-miR-513b-3p
- hsa-miR-4796-3p
- hsa-miR-503-5p
- hsa-miR-5583-3p
- hsa-miR-342-5p
- hsa-miR-5190
- hsa-miR-1343-3p
- hsa-miR-130a-3p
- hsa-miR-3666
- hsa-miR-197-5p
- hsa-miR-576-5p
- hsa-miR-19b-3p
- hsa-miR-7-5p
- hsa-miR-301a-3p
- hsa-miR-3128
- hsa-miR-3115
- hsa-miR-4704-3p
- hsa-miR-2278
- hsa-miR-130b-3p
- hsa-miR-340-5p
- hsa-miR-3132
- hsa-miR-24-3p
- hsa-miR-4709-5p
- hsa-let-7c-5p
- hsa-miR-16-5p
- hsa-miR-148b-3p
- hsa-miR-301b-3p
- hsa-miR-449b-5p
- hsa-miR-34a-5p
- hsa-miR-4263
- hsa-miR-3171
- hsa-miR-454-3p
- hsa-miR-4477b
- hsa-miR-6854-5p
- hsa-miR-6838-5p
- hsa-miR-6792-5p
- hsa-miR-218-5p
